# Prostate-endothelial Cell

Organism: Homo sapiens
Source: Enrichr library Tabula Sapiens
Set type: marker genes of a cell type
Resource: https://tabula-sapiens-portal.ds.czbiohub.org/

Genes (100):
B2M, BTG1, CAVIN2, CEBPD, EEF1A1, EGR1, EIF1, EPAS1, FAU, FLT1, FOS, FOSB, FTH1, FTL, GSN, H3-3B, HLA-A, HLA-E, HSP90AA1, HSP90AB1, HSPA1A, IFITM3, ITM2B, JUN, JUND,
KLF2, LIFR, MT-ATP6, MT-CO1, MT-CO2, MT-CO3, MT-CYB, MT-ND1, MT-ND2, MT-ND3, MT-ND4, MT-ND5, NACA, PTMA, RACK1, RPL11, RPL12, RPL13A, RPL15, RPL18, RPL18A, RPL19, RPL21, RPL26, RPL28,
RPL29, RPL3, RPL30, RPL32, RPL34, RPL35A, RPL36, RPL37, RPL37A, RPL39, RPL41, RPL5, RPL7A, RPL8, RPL9, RPLP1, RPLP2, RPS11, RPS13, RPS14, RPS15, RPS15A, RPS18, RPS19, RPS2,
RPS21, RPS23, RPS24, RPS27, RPS27A, RPS28, RPS3, RPS3A, RPS4X, RPS6, RPS7, RPS8, RPS9, SEMG1, SOCS3, SPARCL1, TIMP3, TMSB10, TMSB4X, TPT1, TSC22D1, TXNIP, VIM, VWF, ZFP36
